Organism: Homo sapiens
Source: Enrichr library UK Biobank GWAS v1
Set type: genes mapped to variants associated with a trait
Resource: https://www.ukbiobank.ac.uk/tag/gwas/

Genes (15):
CALB2, HERC2, MID1, MTCL1, MTRNR2L12, NPLOC4, OR1C1, PCDH18, PRL, PRPSAP1, SLC30A10, TSEN15, TSPAN10, ZDHHC9, ZFHX4

Gene list: Right 3mm cylindrical power 5116 raw
